Organism: Homo sapiens
Source: CellMarker 2.0
Tissue: Ectocervix
Condition: normal

Marker genes (1):
- PECAM1 (platelet and endothelial cell adhesion molecule 1): experiment (PMID 34156975)

Cell type: Vascular endothelial cell, Ectocervix
Cell Ontology: CL:0000115
Papers: Distinct populations of antigen-specific tissue-resident CD8+ T cells in human cervix mucosa. JCI insight 2021 (PMID 34156975)
